Highly expressed in Mesothelial cell
Homo sapiens, miEAA, Cellular miRNAome Highly expressed mature

microRNAs (9):
hsa-let-7a-5p, hsa-let-7f-5p, hsa-miR-100-5p, hsa-miR-10a-5p, hsa-miR-21-5p, hsa-miR-22-3p, hsa-miR-27a-3p, hsa-miR-31-5p, hsa-miR-99b-5p
